# autoimmune myocarditis

Organism: Caenorhabditis elegans
Source: Alliance of Genome Resources disease annotations
Evidence codes: IEA electronic annotation

An autoimmune disease of cardiovascular system that is characterized by inflammation of the heart muscle.

Associated genes (17):
- cav-1 (Caveolin;Caveolin-1): marker via orthology, IEA based on Cav1 (Rno), Cav2 (Rno)
- ced-3 (Cell death protein 3 subunit p17): marker via orthology, IEA based on Casp3 (Rno)
- clec-86 (C-type lectin domain-containing protein): marker via orthology, IEA based on Reg3b (Rno)
- grk-2 (G protein-coupled receptor kinase 2): marker via orthology, IEA based on Grk2 (Rno)
- hmg-1.2 (High mobility group protein 1.2): marker via orthology, IEA based on Hmgb1 (Rno)
- hsp-3 (Heat shock 70 kDa protein C): marker via orthology, IEA based on Hspa5 (Rno)
- hsp-4 (Endoplasmic reticulum chaperone BiP homolog;Heat shock 70 kDa protein D): marker via orthology, IEA based on Hspa5 (Rno)
- myo-2 (Myosin-2): implicated via orthology, IEA based on MYH6 (Hsa)
- myo-5 (MYOsin heavy chain structural genes): implicated via orthology, IEA based on MYH6 (Hsa)
- nhr-23 (Nuclear hormone receptor family member nhr-23): marker via orthology, IEA based on Rorc (Rno)
- rps-6 (Small ribosomal subunit protein eS6): implicated via orthology, IEA based on Rps6 (Rno)
- sex-1 (Steroid hormone receptor family member cnr14): marker via orthology, IEA based on Pparg (Rno)
- shk-1 (Potassium voltage-gated channel protein shk-1): marker via orthology, IEA based on Kcna5 (Rno)
- sir-2.1 (NAD-dependent protein deacetylase sir-2.1): marker via orthology, IEA based on Sirt1 (Rno)
- T15B7.1 (Fibrinogen C-terminal domain-containing protein): marker via orthology, IEA based on Fgl2 (Rno)
- unc-54 (Myosin-4): implicated via orthology, IEA based on MYH6 (Hsa)
- Y38H6C.8 (C-type lectin domain-containing protein): marker via orthology, IEA based on Reg3b (Rno)

Identifier: DOID:0080767
Parent terms: is a autoimmune disease of cardiovascular system; is a myocarditis
